Organism: Drosophila melanogaster
Source: FlyEnrichr library GO Biological Process 2018
Set type: genes annotated to a Gene Ontology biological process

Genes (60):
bru3, kra, Paip2, eIF4EHP, Pop2, Not10, bin3, bcd, BicC, gw, tut, bgcn, Rbfox1, Fmr1, twin, Rga, Rcd-1r, apt, nanos, Not3, brat, orb, msi, AGO1, me31B,
cup, Not1, Unr, bru1, Ge-1, bru2, mRpL13, eIF4E6, Hrb27C, Cbp20, Pos, sqd, Sxl, Ars2, Thor, elav, fs(1)K10, Not11, Cbp80, 312, DCP2, DCP1, pasha, RpL13A, Rcd-1,
tra, bam, orb2, krimp, smg, CG15262, heph, AGO2, CG13928, pum

Gene list: negative regulation of translation (GO:0017148)
